Organism: Homo sapiens
Source: Enrichr library DSigDB
Set type: genes related to a drug: targets, kinase assay hits, perturbation signatures and literature links
Resource: http://tanlab.ucdenver.edu/DSigDB/DSigDBv1.0/

Genes (15):
- ABCB1 (ATP binding cassette subfamily B member 1)
- BCL2 (BCL2 apoptosis regulator)
- CLCN3 (Cl-/H+ antiporter 3)
- CYP3A4 (cytochrome P450 family 3 subfamily A member 4)
- FOS (Fos proto-oncogene, AP-1 transcription factor subunit)
- IL1B (interleukin 1 beta)
- MAPK1 (mitogen-activated protein kinase 1)
- MAPK3 (mitogen-activated protein kinase 3)
- MAPK8 (mitogen-activated protein kinase 8)
- MAPK9 (mitogen-activated protein kinase 9)
- MMP2 (matrix metallopeptidase 2)
- MMP9 (matrix metallopeptidase 9)
- MYC (MYC proto-oncogene, bHLH transcription factor)
- STK33 (serine/threonine kinase 33)
- TNF (tumor necrosis factor)

Gene list: 3,14-Dihydroxybufa-20,22-dienolide CTD 00001062
